microRNA: mmu-let-7f-5p (part 1 of 3)
Species: Mus musculus
Database: DIANA-TarBase v9

Targets supported by HITS-CLIP (6566):
0610030E20Rik, 1110059E24Rik, 1110059G10Rik, 1110065P20Rik, 1600012H06Rik, 1600014C10Rik, 1700025G04Rik, 1810030O07Rik, 2010003K11Rik, 2310022A10Rik, 2310022B05Rik, 2510009E07Rik, 2510039O18Rik, 2610008E11Rik, 2610021A01Rik, 2700049A03Rik, 2810459M11Rik, 2900026A02Rik, 3425401B19Rik, 4833439L19Rik, 4921524J17Rik, 4930453N24Rik, 4930503L19Rik, 4930523C07Rik, 4930579G24Rik,
5031439G07Rik, 5730409E04Rik, 5730455P16Rik, 6030458C11Rik, 6430548M08Rik, 6820408C15Rik, 9430015G10Rik, 9530068E07Rik, 9930012K11Rik, A130010J15Rik, A1cf, A430033K04Rik, A530016L24Rik, A930004D18Rik, Aaas, Aacs, Aadat, Aagab, Aak1, Aamp, Aar2, Aars1, Aasdhppt, Aass, Abat,
Abca1, Abca12, Abca2, Abca3, Abca5, Abca6, Abcb10, Abcb11, Abcb1b, Abcb4, Abcb7, Abcb9, Abcc1, Abcc2, Abcc5, Abcc6, Abcc8, Abcd1, Abcd3, Abcd4, Abce1, Abcf2, Abcf3, Abcg2, Abhd12,
Abhd13, Abhd15, Abhd16a, Abhd17b, Abhd17c, Abhd2, Abhd5, Abi1, Abi3, Abl2, Ablim1, Ablim3, Abr, Abra, Abraxas2, Abtb1, AC115631.1, Acaa2, Acacb, Acad11, Acad8, Acadl, Acadm, Acads, Acadsb,
Acadvl, Acap1, Acap2, Acap3, Acat1, Acbd3, Acbd5, Acer2, Acer3, Acin1, Ackr3, Ackr5, Acly, Acnat1, Acnat2, Aco1, Acot1, Acot11, Acot13, Acot7, Acox1, Acox2, Acox3, Acp2, Acp5,
Acp6, Acsl1, Acsl3, Acsl4, Acsl5, Acsm1, Acss2, Acss3, Actb, Actg2, Actn1, Actn4, Actr1a, Actr1b, Actr3, Actr6, Actr8, Acvr1c, Acvr2a, Acy3, Adam10, Adam15, Adam17, Adam19, Adam1a,
Adam22, Adam8, Adam9, Adamts15, Adamts6, Adamtsl3, Adap2, Adar, Adarb1, Adcy6, Adcy7, Adcy9, Add1, Add2, Add3, Adgra2, Adgra3, Adgre1, Adgre4, Adgre5, Adgrf5, Adgrg1, Adgrl1, Adgrl2, Adgrl4,
Adh1, Adh4, Adhfe1, Adi1, Adipor1, Adipor2, Adissp, Adk, Adnp, Adnp2, Adora1, Adora2a, Adora2b, Adprhl1, Adprs, Adra1b, Adra2a, Adrb1, Adrb2, Adrb3, Adsl, Adss1, Adtrp, Aebp2, Afap1l1,
Aff1, Aff2, Aff4, Afg1l, Afm, Afmid, Aftph, Aga, Agap1, Agap2, Agbl5, Aggf1, Agk, Agl, Ago1, Ago3, Ago4, Agpat1, Agpat3, Agpat5, Agps, Agrn, Agt, Agtpbp1, Agtr1a,
Agtrap, Ahctf1, Ahcyl1, Ahcyl2, Ahdc1, Ahi1, Ahnak, Ahr, Ahsa1, Ahsa2, Ahsg, AI593442, AI597479, AI837181, AI987944, Aida, Aifm1, Ajuba, Ak1, Ak2, Ak3, Ak4, Akap1, Akap11, Akap12,
Akap13, Akap6, Akap7, Akap8, Akirin1, Akirin2, Akna, Akr1b10, Akr1b8, Akr1c18, Akr1c20, Akr1c6, Akr1d1, Akr7a5, Akt1s1, Akt2, Akt3, Alad, Alas1, Alas2, Alb, Alcam, Aldh16a1, Aldh18a1, Aldh1a1,
Aldh1b1, Aldh1l1, Aldh2, Aldh4a1, Aldh5a1, Aldh7a1, Aldh8a1, Aldh9a1, Aldoa, Aldoart1, Aldoart2, Aldob, Aldoc, Alg14, Alg3, Alg8, Alkbh4, Alkbh5, Alkbh6, Alkbh8, Alms1, Alox5ap, Alpk1, Alpk2, Alpk3,
Alpl, Als2, Als2cl, Ambp, Ambra1, Amfr, Ammecr1, Amn1, Amot, Amotl1, Ampd2, Ampd3, Amt, Anapc11, Anapc2, Anapc4, Anapc7, Angel1, Angptl2, Angptl4, Angptl6, Ank, Ank2, Ank3, Ankfy1,
Ankib1, Ankmy2, Ankra2, Ankrd11, Ankrd12, Ankrd13a, Ankrd13b, Ankrd17, Ankrd27, Ankrd28, Ankrd33b, Ankrd37, Ankrd40, Ankrd44, Ankrd46, Ankrd49, Ankrd50, Ankrd52, Ankrd6, Ankrd9, Anks1, Anks1b, Ankzf1, Anln, Ano10,
Ano6, Ano8, Anp32a, Anpep, Antxr2, Anxa11, Anxa4, Anxa5, Anxa6, Anxa7, Aoc3, Aox1, Aox3, Ap1b1, Ap1g1, Ap1m1, Ap1s1, Ap1s2, Ap2a1, Ap2a2, Ap2b1, Ap2s1, Ap3b1, Ap3d1, Ap3m1,
Ap4b1, Ap4e1, Ap4s1, Ap5b1, Ap5m1, Apaf1, Apba1, Apbb2, Apbb3, Apc, Apc2, Apcdd1, Apeh, Apex1, Apex2, Aph1c, Apip, Aplp2, Apoa2, Apoa5, Apob, Apobr, Apoc1, Apoc2l, Apoc4,
Apoe, Apol7a, Apom, Apool, App, Appbp2, Appl2, Aprt, Aqp1, Aqp4, Aqr, Ar, Araf, Arap1, Arap2, Arap3, Arc, Arcn1, Arel1, Arf2, Arf3, Arf5, Arf6, Arfgap1, Arfgef1,
Arfgef2, Arfip1, Arfip2, Arg1, Arglu1, Arhgap1, Arhgap12, Arhgap15, Arhgap17, Arhgap21, Arhgap23, Arhgap24, Arhgap27, Arhgap29, Arhgap30, Arhgap31, Arhgap32, Arhgap35, Arhgap39, Arhgap4, Arhgap42, Arhgap45, Arhgap5, Arhgap9, Arhgdia,
Arhgdib, Arhgef1, Arhgef10l, Arhgef11, Arhgef15, Arhgef17, Arhgef2, Arhgef3, Arhgef39, Arhgef5, Arhgef6, Arid1a, Arid1b, Arid2, Arid3a, Arid3b, Arid4a, Arid5a, Arid5b, Arih1, Arih2, Ark2c, Ark2n, Arl13b, Arl14ep,
Arl2, Arl3, Arl4d, Arl5b, Arl6ip1, Arl6ip5, Arln, Armc8, Armc9, Arnt, Arpc1a, Arpc1b, Arpc3, Arpc4, Arpc5, Arpin, Arpp19, Arpp21, Arrb1, Arrdc1, Arrdc2, Arrdc4, Arsb, Arsg, Art3,
Art4, Arvcf, Asah1, Asap1, Asb11, Asb15, Asb2, Asb3, Asb7, Asb8, Ascc2, Ascc3, Asf1a, Asf1b, Asgr2, Ash1l, Asic1, Asl, Asnsd1, Asph, Aspm, Aste1, Astn2, Asxl1, Asxl2,
Asxl3, Atad2, Atad5, Atcay, Ate1, Atf2, Atf3, Atf6, Atf7, Atf7ip, Atg10, Atg12, Atg14, Atg4c, Atg7, Atg9a, Atic, Atl1, Atl2, Atl3, Atmin, Atn1, Atosb, Atp10a, Atp11a,
Atp11b, Atp11c, Atp13a1, Atp13a2, Atp13a3, Atp1a1, Atp1a2, Atp1a3, Atp1b1, Atp1b2, Atp1b3, Atp2b1, Atp2b2, Atp2b3, Atp2b4, Atp2c1, Atp5f1a, Atp5f1c, Atp5f1e, Atp5mc3, Atp5mf, Atp5pb, Atp5pd, Atp5po, Atp6ap1,
Atp6v0a2, Atp6v0b, Atp6v0d1, Atp6v1a, Atp6v1b2, Atp6v1c1, Atp6v1e1, Atp6v1f, Atp6v1h, Atp7a, Atp8a1, Atp8a2, Atp8b4, Atp9b, Atraid, Atrip, Atrn, Atxn1, Atxn10, Atxn1l, Atxn2, Atxn7, Atxn7l1, Atxn7l2, Atxn7l3,
AU021092, AU022252, AU040320, Aup1, Aurkb, Aven, Avl9, Axin2, Axl, Azgp1, Azin1, B230219D22Rik, B2m, B3galnt2, B3galt1, B3galt2, B3galt4, B3gat3, B4galnt1, B4galt1, B4galt5, B4galt6, B4gat1, B9d1, Babam2,
Bace1, Bace2, Bach1, Bach2, Bag1, Bag3, Bag6, Bahcc1, Bahd1, Baiap2, Bak1, Bap1, Bard1, Basp1, Baz1b, Baz2b, Bbc3, Bbox1, Bbs10, Bbs5, Bbx, BC004004, BC005537, BC034090, Bcam,
Bcap29, Bcar1, Bcar3, Bcat1, Bcat2, Bcdin3d, Bche, Bcl11b, Bcl2, Bcl2a1d, Bcl2l11, Bcl2l13, Bcl2l2, Bcl3, Bcl6, Bcl6b, Bcl7a, Bcl7b, Bcl7c, Bcl9, Bcl9l, Bclaf1, Bclaf3, Bcor, Bcorl1,
Bcr, Bdh1, Bdp1, Becn1, Bet1, Bfar, Bgn, Bhlhe40, Bhlhe41, Bicc1, Bicdl1, Bicral, Birc3, Birc5, Blcap, Blm, Bloc1s1, Bloc1s6, Bltp1, Bltp3a, Bltp3b, Blvrb, Blzf1, Bmal1, Bmp2k,
Bmp4, Bmpr1a, Bms1, Bmyc, Bnip3l, Bola1, Borcs7, Bphl, Bpnt2, Bptf, Brca2, Brcc3, Brd1, Brd10, Brd2, Brd3, Brd4, Bri3, Brinp1, Brinp2, Brip1, Brk1, Brms1l, Brpf1, Brwd1,
Bscl2, Bsdc1, Bsg, Bsn, Bst2, Btaf1, Btbd10, Btbd19, Btbd3, Btbd7, Btbd8, Btbd9, Btd, Btk, Btla, Btrc, Bub1, Bub1b, Bud13, Bud23, Bysl, Bzw2, C030006K11Rik, C1galt1, C1galt1c1,
C1qa, C1qc, C1qtnf1, C1qtnf9, C1s1, C2, C2cd2, C2cd2l, C2cd3, C2cd5, C3ar1, C4b, C4bp, C5ar1, C6, C9, C9orf72, Ca14, Ca2, Ca5a, Cab39, Cab39l, Cabin1, Cables2, Cacfd1,
Cacna1a, Cacna1c, Cacna1d, Cacna2d1, Cacna2d3, Cacng4, Cactin, Cad, Cadm1, Cadm2, Cadm3, Cadps, Calcoco1, Calcrl, Cald1, Calhm5, Calm1, Calm2, Calm3, Calu, Caly, Camk2a, Camk2d, Camkk2, Camsap1,
Camsap2, Camta1, Camta2, Cand2, Canx, Cap1, Cap2, Capg, Capn2, Capn3, Capn5, Capns1, Caprin1, Caprin2, Capza2, Card10, Card11, Card6, Carm1, Carmil2, Cars1, Casc3, Casd1, Casp1, Casp3,
Casp4, Casp6, Casp7, Casp8, Casp8ap2, Casq2, Castor1, Casz1, Cat, Cavin1, Cavin2, Cavin4, Cbfa2t2, Cbfa2t3, Cbfb, Cbl, Cblb, Cbll1, Cbln1, Cbx2, Cbx5, Cc2d1b, Ccar2, Ccdc117, Ccdc126,
Ccdc127, Ccdc14, Ccdc141, Ccdc186, Ccdc25, Ccdc28b, Ccdc47, Ccdc6, Ccdc69, Ccdc80, Ccdc88c, Ccdc90b, Ccdc93, Ccdc97, Cchcr1, Ccl1, Ccl2, Ccl9, Ccm2, Ccn1, Ccn2, Ccnb2, Ccnd1, Ccnd2, Ccnd3,
Ccndbp1, Ccne2, Ccng2, Ccnh, Ccni, Ccnj, Ccnl1, Ccnl2, Ccnt1, Ccnt2, Ccr2, Ccr5, Ccr7, Ccr8, Ccrl2, Ccser2, Cct4, Cct5, Cct6a, Cct7, Cd151, Cd163, Cd164, Cd180, Cd200,
Cd200r1, Cd226, Cd27, Cd274, Cd28, Cd300lb, Cd300lg, Cd34, Cd37, Cd38, Cd3e, Cd3g, Cd4, Cd44, Cd47, Cd5, Cd52, Cd53, Cd5l, Cd79a, Cd81, Cd82, Cd84, Cd93, Cd99l2,
Cdan1, Cdc123, Cdc14a, Cdc14b, Cdc20, Cdc23, Cdc25b, Cdc27, Cdc34, Cdc37, Cdc40, Cdc42bpa, Cdc42bpb, Cdc42ep5, Cdc42se1, Cdc42se2, Cdc45, Cdc50a, Cdc6, Cdc73, Cdca2, Cdca3, Cdca4, Cdh2, Cdh8,
Cdin1, Cdip1, Cdipt, Cdk11b, Cdk13, Cdk14, Cdk16, Cdk17, Cdk18, Cdk19, Cdk2, Cdk2ap2, Cdk4, Cdk5r1, Cdk5r2, Cdk5rap1, Cdk5rap2, Cdk8, Cdkl5, Cdkn1b, Cdkn2c, Cdv3, Cdyl, Cebpd, Cebpz,
Cecr2, Celf1, Celf2, Celsr1, Celsr3, Cemip2, Cenatac, Cend1, Cenpb, Cenpe, Cenpf, Cenpp, Cenpq, Cenpw, Cep120, Cep135, Cep162, Cep170, Cep170b, Cep192, Cep250, Cep295, Cep350, Cep55, Cep57,
Cep68, Cep85, Cep85l, Cep97, Cerk, Cers2, Cers4, Cert1, Ces1d, Ces1e, Ces1f, Ces1g, Ces2a, Ces3a, Ces3b, Cfap20, Cfap300, Cfap36, Cfap418, Cfap68, Cfap97, Cfh, Cfhr1, Cfhr2, Cfhr4,
Cfi, Cfl1, Cfl2, Cflar, Cgas, Cggbp1, Cgnl1, Ch25h, Champ1, Chchd1, Chchd3, Chd3, Chd4, Chd6, Chd7, Chd8, Chd9, Chdh, Chek1, Chek2, Cherp, Chfr, Chgb, Chic2, Chid1,
Chka, Chkb, Chm, Chml, Chmp1b, Chmp1b2, Chmp7, Chp1, Chrac1, Chrm2, Chrm3, Chrnb2, Chst1, Chst13, Chst14, Chst15, Chtf18, Chtf8, Chuk, Ciapin1, Ciart, Cibar1, Cideb, Cilp, Cinp,
Cip2a, Cipc, Cirop, Cisd2, Cish, Cit, Cited2, Ckap2, Ckap4, Ckap5, Ckm, Cks2, Clasp1, Clasp2, Clcf1, Clcn1, Clcn3, Clcn5, Clcn6, Clcn7, Cldn10, Cldn12, Cldn2, Cldn4, Clec16a,
Clec1b, Clec2d, Clec4a1, Clec4f, Clic1, Clip1, Clk1, Clk2, Clk4, Clmn, Cln3, Clp1, Clpb, Clpp, Clptm1l, Clpx, Clstn1, Cltb, Clu, Cluh, Cmah, Cmas, Cmbl, Cmc2, Cmip,
Cmpk1, Cmtm4, Cmtm6, Cmtr1, Cmtr2, Cmya5, Cnbp, Cndp2, Cnih1, Cnksr2, Cnn2, Cnnm2, Cnnm3, Cnnm4, Cnot1, Cnot10, Cnot11, Cnot2, Cnot4, Cnot6l, Cnot7, Cnot9, Cnp, Cnppd1, Cnpy2,
Cnr1, Cnrip1, Cnst, Cntf, Cntn2, Cntnap1, Cntnap4, Coa5, Coa7, Cobl, Cobll1, Cog1, Cog2, Cog3, Cog4, Cog7, Coil, Col14a1, Col15a1, Col18a1, Col1a1, Col1a2, Col27a1, Col4a1, Col4a2,
Col5a1, Col6a3, Colec12, Colgalt1, Colq, Commd10, Commd1b, Commd7, Commd8, Comt, Copa, Copb1, Copb2, Copg1, Copg2, Cops2, Cops3, Cops4, Cops6, Cops8, Copz1, Copz2, Coq10b, Coq4, Coq5,
Coq6, Coq8a, Coq8b, Corin, Coro1a, Coro1b, Coro1c, Coro2b, Coro6, Coro7, Cotl1, Cox10, Cox14, Cox15, Cox16, Cox17, Cox4i1, Cox5b-ps, Cox6b1, Cox7b, Cox8a, Cpa4, Cpap, Cpb2, Cpd,
Cpe, Cpeb2, Cpeb4, Cplane1, Cpm, Cpn1, Cpn2, Cpne3, Cpped1, Cps1, Cpsf1, Cpsf2, Cpsf3, Cpsf6, Cpsf7, Cpt1a, Cpt1b, Cpt2, Cptp, Cr1l, Cradd, Cramp1, Crat, Crb3, Creb1,
Creb3, Creb3l3, Creb5, Crebl2, Crebrf, Crebzf, Creg1, Creld1, Crem, Crhr2, Crim1, Crip1, Crip2, Crkl, Crlf3, Crls1, Crmp1, Crnkl1, Crot, Crtam, Cry1, Cry2, Crybg1, Crybg3, Cryzl1,
Cs, Csad, Csde1, Cse1l, Csf1r, Csf2rb, Csf2rb2, Csk, Csnk1a1, Csnk1d, Csnk1g1, Csnk1g2, Csnk1g3, Csnk2a1, Csnk2a2, Csnk2b, Csrnp1, Csrnp2, Cst7, Cstf1, Cstf2, Cstf3, Ctbs, Ctdnep1, Ctdp1,
Ctdsp2, Ctdspl2, Cth, Ctla4, Ctnna1, Ctnna3, Ctnnb1, Ctnnd1, Ctnnd2, Ctns, Ctps1, Ctr9, Ctsb, Ctsc, Ctsd, Ctsf, Ctsl, Ctss, Cttnbp2, Cttnbp2nl, Cuedc1, Cul1, Cul2, Cul3, Cul4b,
Cul5, Cul7, Cul9, Cux1, Cwc22, Cwf19l1, Cwf19l2, Cx3cl1, Cxadr, Cxcl1, Cxcl12, Cxcr4, Cxcr5, Cxcr6, Cxxc5, Cyb561d1, Cyb5a, Cyb5r3, Cyb5r4, Cyb5rl, Cybc1, Cyfip1, Cyfip2, Cyld, Cyp11a1,
Cyp1a2, Cyp1b1, Cyp20a1, Cyp27a1, Cyp2a5, Cyp2c23, Cyp2c29, Cyp2c37, Cyp2c70, Cyp2d10, Cyp2d26, Cyp2e1, Cyp2f2, Cyp2r1, Cyp3a11, Cyp3a13, Cyp3a25, Cyp46a1, Cyp4a10, Cyp4a32, Cyp4b1, Cyp4f15, Cyp4v3, Cyp51, Cyp7a1,
Cyria, Cyrib, Cystm1, Cyth3, Cyth4, Cytip, D030056L22Rik, D16Ertd472e, D430041D05Rik, D5Ertd579e, D630039A03Rik, D630045J12Rik, Daam1, Dab1, Dab2, Dact3, Dad1, Dag1, Dalrd3, Dap, Dap3, Dapk1, Dapk3, Dars1, Daxx,
Dazap1, Dbf4, Dbn1, Dbp, Dbt, Dcaf1, Dcaf10, Dcaf11, Dcaf15, Dcaf17, Dcaf4, Dcaf5, Dcaf6, Dcaf7, Dcaf8, Dcbld1, Dcc, Dchs1, Dck, Dclk1, Dclre1b, Dclre1c, Dcn, Dcp1a, Dcp1b,
Dcp2, Dcph1, Dcps, Dctn1, Dctn2, Dctn4, Dctn6, Dctpp1, Dcun1d3, Dcun1d4, Ddah1, Ddc, Ddhd1, Ddhd2, Ddias, Ddit3, Ddn, Ddost, Ddr1, Ddx10, Ddx17, Ddx19b, Ddx20, Ddx23, Ddx24,
Ddx28, Ddx31, Ddx39a, Ddx39b, Ddx3y, Ddx47, Ddx54, Ddx56, Ddx59, Ddx6, Dedd, Def6, Dele1, Dennd10, Dennd11, Dennd1a, Dennd1b, Dennd2c, Dennd2d, Dennd3, Dennd4a, Dennd4b, Dennd4c, Dennd5b, Dennd6a,
Dennd6b, Depp1, Deptor, Dera, Derl1, Derl2, Derpc, Des, Desi2, Dffa, Dgat1, Dgat2, Dgcr2, Dgcr8, Dgka, Dgkd, Dgke, Dgkh, Dgkq, Dgkz, Dglucy, Dhcr7, Dhdh, Dhfr, Dhrs13,
Dhrs3, Dhrs7, Dhrs7l, Dhrs9, Dhtkd1, Dhx15, Dhx16, Dhx30, Dhx32, Dhx33, Dhx34, Dhx36, Dhx40, Dhx57, Dhx8, Dhx9, Diablo, Diaph1, Diaph2, Diaph3, Dicer1, Dido1, Dio2, Dip2a, Dip2b,
Dip2c, Dipk1a, Dlat, Dlc1, Dld, Dlgap4, Dlgap5, Dmac2l, Dmap1, Dmd, Dmgdh, Dmpk, Dmtf1, Dmwd, Dmxl1, Dmxl2, Dna2, Dnaaf5, Dnaaf9, Dnah8, Dnai1, Dnaja1, Dnaja2, Dnaja3, Dnaja4,
Dnajb1, Dnajb11, Dnajb12, Dnajb14, Dnajb2, Dnajb4, Dnajb5, Dnajb9, Dnajc1, Dnajc10, Dnajc11, Dnajc13, Dnajc14, Dnajc16, Dnajc2, Dnajc25, Dnajc27, Dnajc28, Dnajc30, Dnajc5, Dnajc7, Dnm1l, Dnm2, Dnmbp, Dnmt1,
Dnmt3a, Dnpep, Dock10, Dock11, Dock3, Dock4, Dock8, Dok2, Dok4, Dolk, Donson, Dop1a, Dop1b, Dpagt1, Dpf2, Dph1, Dpm1, Dpm2, Dpp10, Dpp3, Dpp4, Dpp8, Dpp9, Dpy19l1, Dpy19l3,
Dpy19l4, Dpy30, Dpyd, Dpys, Dpysl2, Dpysl3, Dpysl4, Dpysl5, Dram2, Drc4, Drg1, Dsel, Dsg2, Dsn1, Dsp, Dst, Dstyk, Dtd2, Dtl, Dtna, Dtx2, Dtx3l, Dtx4, Dus1l, Dusp1,
Dusp10, Dusp11, Dusp16, Dusp18, Dusp22, Dusp3, Dusp4, Dusp5, Dusp6, Dusp7, Dvl3, Dync1i2, Dync1li1, Dync1li2, Dync2i2, Dynll2, Dynlrb1, Dynlt3, Dyrk1a, Dyrk1b, Dysf, Dzip3, E130308A19Rik, E2f5, E2f6,
E2f7, Eaf1, Ebag9, Ecd, Ece1, Ech1, Echdc1, Echs1, Ecm1, Ecm2, Ect2, Edc3, Edem1, Edem2, Edem3, Edf1, Edn1, Edrf1, Eea1, Eed, Eef1a1, Eef1e1, Eef2k, Eeig2, Efcab14,
Efna1, Efna5, Efnb1, Efr3a, Efr3b, Egfl7, Egfr, Egln1, Egln2, Egln3, Egr2, Egr3, Ehbp1, Ehbp1l1, Ehd3, Ehd4, Ehmt1, Ehmt2, Ei24, Eid1, Eif1a, Eif1ax, Eif1b, Eif2a, Eif2ak3,
Eif2b1, Eif2b2, Eif2b4, Eif2b5, Eif2s3y, Eif3b, Eif3d, Eif3f, Eif3i, Eif3l, Eif3m, Eif4a2, Eif4a3, Eif4b, Eif4e2, Eif4e3, Eif4ebp1, Eif4ebp2, Eif4enif1, Eif4g3, Eif4h, Eif5, Eipr1, Elac1, Elavl1,
Elf2, Elf4, Elk3, Elk4, Ell2, Elmo1, Elmo2, Elmod2, Eln, Eloc, Elovl1, Elovl2, Elovl3, Elovl4, Elovl5, Elp1, Elp2, Elp3, Emc1, Emc2, Emc4, Emc9, Eme1, Eme2, Eml2,
Eml6, Emp1, Emp2, Emsy, Enc1, Endod1, Eng, Enkur, Eno1, Eno2, Eno3, Enox2, Enpp1, Enpp2, Ensa, Entpd5, Entpd7, Entpd8, Entr1, Entrep1, Eogt, Eomes, Ep400, Epas1, Epb41,
Epb41l1, Epb41l2, Epb41l3, Epb41l4b, Epb41l5, Epc1, Epdr1, Epg5, Epha3, Epha4, Epha6, Epha7, Ephb1, Ephb2, Ephx2, Epm2aip1, Epn1, Epor, Eppk1, Eps15, Eps15l1, Eps8, Erbb3, Erbb4, Erbin,
Erc1, Ercc1, Ercc6, Ercc6l, Ercc8, Erf, Erg, Ergic1, Ergic2, Eri3, Erlin1, Erlin2, Ern1, Erp29, Erp44, Errfi1, Esco1, Esco2, Esd, Esf1, Espl1, Esrp2, Esrra, Esyt1, Esyt2,
Etaa1, Etf1, Etfb, Etfbkmt, Etfbl, Etfdh, Ethe1, Etl4, Etnk1, Etnk2, Etnppl, Ets1, Ets2, Etv3, Etv5, Eva1a, Evi2, Evi5, Exd2, Exoc2, Exoc4, Exoc5, Exoc6, Exoc6b, Exoc8,
Exog, Exosc10, Exosc2, Exosc7, Exosc9, Exph5, Ext2, Extl3, Eya3, Ezh1, Ezh2, Ezr, F10, F11r, F12, F2, F2r, F2rl1, F2rl3, F5, F8, Faah, Fabp1, Fads1, Fads2,
Fads3, Faf1, Faf2, Faim2, Fam107b, Fam111a, Fam114a2, Fam117b, Fam120c, Fam124a, Fam135a, Fam135b, Fam149a, Fam168b, Fam169b, Fam171a1, Fam174a, Fam193a, Fam199x, Fam204a, Fam20a, Fam20b, Fam219a, Fam222a, Fam222b,
Fam234a, Fam32a, Fam3c, Fam43a, Fam53b, Fam53c, Fam76b, Fam78a, Fam81a, Fam89b, Fam91a1, Fam98a, Fanca, Fancb, Fancd2, Fancf, Far1, Farp1, Fars2, Farsb, Fas, Fasl, Fasn, Fastkd2, Fastkd5,
Fat1, Fat2, Fat3, Fat4, Fblim1, Fbn1, Fbrsl1, Fbxl12, Fbxl14, Fbxl16, Fbxl18, Fbxl2, Fbxl3, Fbxl9, Fbxo10, Fbxo11, Fbxo21, Fbxo22, Fbxo25, Fbxo28, Fbxo3, Fbxo32, Fbxo33, Fbxo38, Fbxo40,
Fbxo42, Fbxo45, Fbxo46, Fbxo5, Fbxo6, Fbxo7, Fbxo8, Fbxw2, Fbxw4, Fbxw7, Fbxw8, Fcer2a, Fcgrt, Fchsd2, Fcsk, Fdft1, Fem1a, Fem1b, Fem1c, Fermt2, Fermt3, Ferry3, Fetub, Fez1, Fez2,
Fezf2, Fga, Fgd2, Fgd4, Fgd6, Fgf1, Fgf2, Fgfbp1, Fgfr3, Fgfr4, Fgfrl1, Fgg, Fgl2, Fh1, Fhip1a, Fhip1b, Fhip2a, Fhl1, Fhl3, Fhod1, Fign, Fignl1, Fignl2, Fip1l1, Fis1,
Fitm2, Fkbp14, Fkbp15, Fkbp1a, Fkbp1b, Fkbp4, Fkbp5, Fkbp8, Fkbp9, Fktn, Flad1, Flcn, Fli1, Flii, Flnb, Flnc, Flot2, Flrt2, Flrt3, Flt1, Flt4, Flywch1, Fmn1, Fmnl1, Fmnl2,
Fmo2, Fmo4, Fmo5, Fmod, Fmr1, Fn1, Fnbp1, Fnbp4, Fndc3a, Fndc3b, Fndc4, Fnip2, Fntb, Focad, Fos, Fosl1, Fosl2, Foxa2, Foxj3, Foxk2, Foxm1, Foxn2, Foxn3, Foxo1, Foxp1,
Foxp2, Foxq1, Foxred1, Fpgs, Fra10ac1, Fras1, Frmd4a, Frmd4b, Frmd5, Frmd6, Frmd8, Frrs1, Frs2, Fry, Fryl, Fsbp, Fsd1l, Ftcd, Fth1, Fto, Ftsj1, Fubp1, Fubp3, Fuca2, Fundc1,
Fuom, Furin, Fus, Fxr1, Fxr2, Fxyd5, Fyb1, Fyco1, Fyn, Fyttd1, Fzd3, Fzd5, Fzd6, Fzd7, Fzd8, Fzr1, G2e3, G3bp1, G3bp2, G6pc1, Gabarap, Gabarapl1, Gabbr1, Gabbr2, Gabra6,
Gabrb3, Gabrg2, Gabrr2, Gadd45a, Gadd45gip1, Gak, Galc, Gale, Galk1, Galk2, Galm, Galnt1, Galnt12, Galnt17, Galnt3, Galnt7, Gamt, Gan, Ganab, Ganc, Gapvd1, Garem1, Garre1, Gas1, Gas6,
Gas7, Gask1a, Gata3, Gata4, Gata6, Gatad2a, Gatad2b, Gatb, Gatd1, Gba2, Gbe1, Gbf1, Gbp2, Gbp2b, Gbp3, Gbp4, Gbp5, Gbp7, Gc, Gcat, Gcdh, Gcfc2, Gckr, Gclc, Gclm,
Gcn1, Gcnt1, Gcsh, Gdap2, Gdf11, Gdi1, Gdpd5, Gdpgp1, Gem, Gemin5, Gemin7, Gen1, Get1, Get3, Gfap, Gfm1, Gfm2, Gfra1, Gfus, Gga2, Ggact, Ggnbp2, Ggta1, Ghitm, Ghr,
Gid8, Gigyf2, Gimap6, Gimap7, Gins1, Gins2, Git1, Git2, Gja1, Gja4, Gk, Gla, Glcci1, Glce, Gldc, Glg1, Glipr1, Glipr2, Glis2, Glmn, Glmp, Glod4, Glrb, Glrx, Glrx3,
Glrx5, Gls, Gls2, Glt8d1, Gltp, Gltpd2, Glud1, Glul, Glyat, Glyctk, Glyr1, Gm20422, Gm20441, Gm20517, Gm20532, Gm20547, Gm20696, Gm20716, Gm21969, Gm21970, Gm21981, Gm28043, Gm28635, Gm2a, Gm3636,
Gm38431, Gm43064, Gm44502, Gm45713, Gm45808, Gm45837, Gm49339, Gm49368, Gm49380, Gm49387, Gm49510, Gm50253, Gm57857, Gm7694, Gmds, Gmeb2, Gmnn, Gmppa, Gmppb, Gmpr, Gna11, Gna12, Gna13, Gnai2, Gnai3,
Gnal, Gnao1, Gnaq, Gnb1, Gnb4, Gng12, Gnl3, Gnmt, Gnpda1, Gnpda2, Gnptab, Gns, Golga1, Golga2, Golga4, Golga5, Golga7, Golgb1, Golm1, Golm2, Golph3, Golt1b, Gopc, Gorasp1, Gosr1,
Got2, Gpalpp1, Gpam, Gpat2, Gpat4, Gpatch2, Gpatch3, Gpatch8, Gpbp1, Gpc1, Gpc4, Gpcpd1, Gpd1, Gpd1l, Gpd2, Gphn, Gpi1, Gpkow, Gpld1, Gpm6a, Gpm6b, Gpr108, Gpr132, Gpr137, Gpr137b,
Gpr146, Gpr157, Gpr158, Gpr171, Gpr174, Gpr18, Gpr183, Gpr34, Gpr37l1, Gpr63, Gpr68, Gprc5b, Gprc5c, Gprin3, Gps2, Gpsm2, Gpt, Gpt2, Gpx3, Gramd1a, Gramd1b, Gramd2b, Gramd4, Grem2, Gria1,
Gria2, Grik2, Grin2b, Grina, Grk3, Grk6, Grm1, Grm3, Grm5, Grn, Grpel1, Grpel2, Grsf1, Grwd1, Gsap, Gse1, Gsk3a, Gsn, Gsr, Gsta3, Gsta4, Gstm1, Gstm5, Gstm7, Gstp1,
Gstt1, Gstt3, Gstz1, Gtf2a1, Gtf2a2, Gtf2b, Gtf2h1, Gtf2i, Gtf3a, Gtf3c1, Gtf3c2, Gtf3c3, Gtpbp2, Gtpbp8, Gucd1, Gucy1a1, Guf1, Gulo, Gxylt1, Gyg1, Gys1, Gzma, Gzmb, H13, H1f0,
H1f2, H2-Ab1, H2-D1, H2-DMa, H2-Ob, H2-T23, H2ac25, H2ac8, H2az1, H2az2, H2bc18, H2bc4, H3c1, H3c11, H3c14, H3c2, H3f3b, H6pd, Habp4, Hacd3, Hadh, Hadha, Hadhb, Hal, Hamp,
Hand2, Hao1, Hapln1, Hapstr1, Harbi1, Haspin, Hat1, Haus6, Havcr2, Hba-a1, Hba-a2, Hbegf, Hc, Hccs, Hcfc1, Hcfc2, Hcls1, Hcn1, Hcst, Hdac3, Hdac4, Hdac5, Hdac6, Hdac7, Hdac8,
Hdc, Hdlbp, Heatr1, Heatr5a, Heca, Hectd2, Heg1, Helb, Hells, Helz, Helz2, Herc1, Herc2, Herc3, Herc4, Hexa, Hexim1, Hey1, Hgd, Hgf, Hgfac, Hgs, Hibadh, Hibch, Hic1,
Hic2, Hid1, Hif1a, Hif3a, Hilpda, Hinfp, Hint3, Hip1, Hip1r, Hipk1, Hipk2, Hipk3, Hira, Hivep1, Hivep2, Hivep3, Hjurp, Hjv, Hk1, Hk2, Hmbox1, Hmbs, Hmcn1, Hmg20b, Hmga1,
Hmga1b, Hmgb2, Hmgcl, Hmgcr, Hmgcs1, Hmgcs2, Hmgn1, Hmgxb4, Hmmr, Hmox1, Hmox2, Hnf4a, Hnrnpa0, Hnrnpa2b1, Hnrnpd, Hnrnpk, Hnrnpl, Hnrnpll, Hnrnpm, Hnrnpu, Hnrnpul1, Hnrnpul2, Hoga1, Homer1, Homer2,
Hook1, Hook2, Hook3, Hp, Hp1bp3, Hpd, Hpdl, Hpf1, Hpgds, Hpn, Hprt1, Hps1, Hps3, Hps6, Hrc, Hrh3, Hs1bp3, Hs6st1, Hsbp1, Hsd11b1, Hsd17b10, Hsd17b11, Hsd17b12, Hsd17b2, Hsd17b4,
Hsd17b7, Hsd3b3, Hsd3b7, Hsdl1, Hsdl2, Hsf2, Hsh2d, Hsp90b1, Hspa2, Hspa4, Hspa4l, Hspa5, Hspa9, Hspb1, Hspb6, Hspb7, Hspb8, Hspg2, Hsph1, Htatsf1, Htr2c, Hus1, Huwe1, Hyal1, Hyal2,
Hyal6, Hycc1, Hycc2, Hyou1, Iars1, Iars2, Iba57, Ibtk, Ica1, Icam1, Icam4, Ice1, Icos, Id1, Id2, Id3, Idh1, Idh2, Idh3a, Idh3b, Idnk, Ids, Idua, Ier3, Iffo2,
Ifi203, Ifi206, Ifi207, Ifi208, Ifi209, Ifi27, Ifi27l2a, Ifi35, Ifi44, Ifi47, Ifih1, Ifit2, Ifit3, Ifitm2, Ifitm3, Ifnar1, Ifnar2, Ifng, Ifngr2, Ifnlr1, Ifrd1, Ift25, Ift56, Igdcc3, Igdcc4,
Igf1, Igf2bp3, Igf2r, Igfals, Igfbp4, Igfbp5, Igsf11, Igsf6, Igsf9, Igtp, Iigp1, Ik, Ikbke, Ikbkg, Ikzf1, Ikzf3, Ikzf4, Il10, Il10ra, Il10rb, Il12rb2, Il13, Il13ra1, Il17ra, Il18bp,
Il18rap, Il1a, Il1r2, Il1rap, Il1rn, Il2, Il21, Il21r, Il24, Il2ra, Il2rb, Il2rg, Il4ra, Il6ra, Il6st, Il7r, Ildr2, Ilf3, Ilrun, Immt, Impa1, Impa2, Impact, Impdh1, Incenp,
Inf2, Ing2, Ing4, Inhba, Inhbe, Inhca, Inip, Inka1, Ino80, Ino80d, Ino80e, Inpp1, Inpp4a, Inpp4b, Inpp5a, Inpp5b, Inpp5f, Inpp5k, Inppl1, Insig1, Insr, Ints1, Ints10, Ints11, Ints12
